Organism: Mus musculus
Source: miEAA, miRWalk GO mature

microRNAs (3):
- mmu-miR-136-5p
- mmu-miR-149-5p
- mmu-miR-34b-5p

microRNA set: GO0070613 regulation of protein processing
